Organism: Homo sapiens
Source: DisGeNET, all sources
Class: Finding

Score 0.1 to 0.3 (23):
ATRX CCND1 CYP2A6 CYP2C9 F9 GLB1 IL10 LIG4 CIITA MPO NFKBIL1 SLC22A4 TPMT CLDN1 FIG4 IKZF1 PADI4 PTPN22 ABHD5 CD244 CARD9 VKORC1 CYP4V2

Disease: Abnormality of blood and blood-forming tissues
UMLS: C0850715
